no spontaneous movement
Mus musculus (genes given as human orthologs), Harmonizome dataset MPO Gene-Phenotype Associations

failure of neonates or embryos to initiate any voluntary or spontaneous change in position or posture, with or without external stimulus (Mammalian Phenotype Ontology, MP_0001404)

Link: http://www.informatics.jax.org/searches/Phat.cgi?id=MP:0001404
Set type: phenotype
Association: gene-phenotype associations from phenotyping studies of knockout mice
Measurement: association by various assays depending on phenotype

Genes (23):
- RYR1 (ryanodine receptor 1)
- FOXG1 (forkhead box G1)
- TSHZ3 (teashirt zinc finger homeobox 3)
- SNAP25 (synaptosome associated protein 25)
- MYCN (MYCN proto-oncogene, bHLH transcription factor)
- NBEA (neurobeachin)
- ATP1A2 (ATPase Na+/K+ transporting subunit alpha 2)
- SLC32A1 (solute carrier family 32 member 1)
- GNAS (GNAS complex locus)
- ERBB3 (erb-b2 receptor tyrosine kinase 3)
- OLIG2 (oligodendrocyte transcription factor 2)
- CACNA1S (calcium voltage-gated channel subunit alpha1 S)
- ILF3 (interleukin enhancer binding factor 3)
- NRG1 (neuregulin 1)
- CHRNG (cholinergic receptor nicotinic gamma subunit)
- MYOG (myogenin)
- DLL1 (delta like canonical Notch ligand 1)
- FBXO45 (F-box protein 45)
- MUSK (muscle associated receptor tyrosine kinase)
- LRP4 (LDL receptor related protein 4)
- FGFRL1 (fibroblast growth factor receptor like 1)
- AGRN (agrin)
- DHCR7 (7-dehydrocholesterol reductase)
